Gene set: NR2F2 (part 2 of 4)
Species: Homo sapiens
Database: Harmonizome dataset ENCODE Transcription Factor Targets
Description: nuclear receptor subfamily 2, group F, member 2. This gene encodes a member of the steroid thyroid hormone superfamily of nuclear receptors. The encoded protein is a ligand inducible transcription factor that is involved in the regulation of many different genes. Alternate splicing results in multiple transcript variants. [provided by RefSeq, Mar 2010] (NCBI Entrez Gene Database, 7026)
Link: http://www.ncbi.nlm.nih.gov/gene/7026
Set type: transcription factor
Association: target gene-transcription factor associations by binding of transcription factor near transcription start site of gene
Measurement: transcription factor DNA-binding by ChIP-seq

Genes, continued:
MIR196A1, GFI1B, LRRIQ3, TMEM186, C20orf96, EHMT1, ZRANB2, ZNF445, ATP11B, COLEC11, ME1, SNX3, UBALD1, ZNF517, TSPAN17, NBEAL2, RAPGEF3, LHX2, SNORA62, ABCA2, KDM5A, RPL10, SMIM29, NT5M, ZNF18,
ANAPC16, STN1, BIRC7, ADGRG7, PFKM, MRPL12, PLAAT5, CNOT3, ATP6V1A, FIRRM, EHD4, SMARCC1, ASXL2, TOB1, SLC30A4, CRK, RD3, SCRIB, VAPB, ZFP62, DCLRE1B, NUDT5, NRM, FLYWCH1, TAF5,
RELA, IFFO2, SAPCD2, TRAPPC4, ZNF76, GPD2, DNAJA2, NRCAM, NCAPG, NAT10, PSMG2, PKN3, DERL3, ADAM17, SLC25A21, EMD, DNAJC1, MND1, HOMEZ, CNBP, IFNGR2, NTAN1, CEP170, FOXN2, H2AC6,
FKBP4, DIS3L2, MIOS, ABCE1, RBM47, ZNF212, C5orf63, HAUS5, FRS2, ZNF700, MYRF-AS1, PHF19, GABPB1-IT1, STK26, NMNAT1, PGD, CAHM, ARIH1, NUDT7, EPHA4, ANKRD13C, FBXW11, CIAO2B, RNF224, KPTN,
CDH15, ZBTB14, FAM135A, ELF4, POC1B-GALNT4, PAAF1, SUSD6, ARNT, VPS11, TMEM177, RPS3, RPUSD2, DDX54, GIPC2, SIRT4, RND2, NUF2, TEDC2, FABP1, SLC43A2, GNG8, C6orf62, SYCN, DCUN1D5, DDOST,
MIR4664, PLD6, LINC01588, PABPN1, ABHD4, LIN54, DCLRE1A, OR8B8, SERPINI1, EIF4A3, CCDC162P, HSPA4L, SLC47A1, TPGS1, MAPDA, SUPT5H, SH3RF1, CFAP210, THAP6, CEP104, UBE2Z, CLUHP3, MGST2, H1-3, LRRD1,
NFS1, LINC00526, AFDN-DT, NOL3, SF3B3, ARFGAP2, ZNF706, STARD7, MAP2K7, TOR2A, RBM12B-AS1, LOC100288842, SYCP2, DDHD2, TAB1, COG4, CDKN2AIP, HSP90B1, PLXNB2, SLK, PANK3, RFC4, FAM131A, BRPF3, SERHL,
SPRY4, ING4, LRP10, LCK, FAM86B2, SNORA84, MAP7D1, LRRC58, TIMM17A, RPL21, MINDY1, ALDH1B1, CIRSR, TOMM5, ZNF282, MUC1, LCTL, CTH, FOXL2NB, PPBP, DDX56, H4C2, TMEM102, CD63, SNX18,
TXNDC11, SPMIP10, STOM, CFL2, AMOTL2, MIR3178, NAGPA, SSPOP, ADO, MIR1469, TENT4A, NBEA, ATP5IF1, FDXR, LY6D, PLEKHA1, TENT5A, AAGAB, UCK1, FIZ1, TARS3, ZNF250, BTG1, UBAP2L, TRIB1,
SLC30A1, TUBA1C, LOC400548, TMEM156, RHPN1, CLDN23, CENPH, WBP2, CREM, CCNO, ELP1, METTL26, CNN2, LHB, CGAS, THOC7, MKNK1, ACAT1, SSBP3, ZNF181, SLC30A7, RPLP0, RUBCNL, CHRAC1, MMS22L,
TRPC4AP, ANXA2R, TRAF2, LRIF1, MEX3A, H3P6, UBE2G1, HLA-H, PYY2, BCS1L, CC2D1B, FOXO3, TUFM, VSIG8, RAB3GAP2, A2ML1, PTPN7, ADCY3, STYXL1, ENDOG, ZNF567, LOC100132352, GPAT4, BLZF1, IQCF5,
CHMP4B, BAX, CHCHD4, BSDC1, RASAL1, TLR5, MRPS22, NDUFAB1, CCDC120, CCL20, CCN3, FUBP3, H2BC9, NUP62, MRPS26, CDCA7L, RAD9B, FSCN1, DENND2D, C18orf63, TRNAU1AP, MMAB, CCDC83, SLC39A10, AZI2,
ST3GAL4, RPL7L1, WDR45B, C15orf61, PPP4C, PHACTR4, POU6F1, TET1, RPS6, PUS3, SLIRP-OT1, CSPP1, UBTD2, RAB8A, NSUN4, RBM17, EIF5A2, OGT, DTNA, ZNF556, TRIM65, CR1L, MACF1, CYB561D1, SLC9B1,
ASPHD1, LOC100289495, ADCK1, TNFSF15, CCT2, AGPAT4, DRD1, ADSS2, ACTR6, CEP295, MIR2276, FUBP1, DUSP3, LRRC1, ZYX, MIR1915, RIOK3, ECHS1, PER3, TPI1P2, LOC730101, YPEL3, JCAD, FGD2, SREK1,
GSDMB, DROSHA, NCBP1, PRR13, WDR76, NSD2, MIR4256, PHOSPHO2-KLHL23, USP21, CENPK, MCM3AP-AS1, MIDEAS, CCNF, YIF1B, EPN3, RERE, IVNS1ABP, IQUB, WSB2, COPG1, LASP1, MTPN, GDI2, TALDO1, DGKQ,
ATG9B, LPAR2, TBL3, JOSD1, DNAJC10, PDIA4, ACADS, SUPT7L, ALG1, HCG25, SRA1, TOMM7, BRCA1, MIER1, S1PR4, C11orf21, STK4, FTH1, MIR4470, SYDE2, ZNF3, GNA12, TPRA1, MIR4665, EPHB6,
MIR320A, CCDC148, KDM1B, MIR4761, GPX4, SNORD27, FGF2, COPS4, MIRLET7BHG, CD9, ZDHHC6, EXOSC2, ARRB1, H2BC11, FBXL9P, SPAG4, ARF1, FUT7, TOMM40L, MRTO4, BANF1, CNOT10, BDKRB2, TAF8, ATXN7L2,
DLL4, AGAP2, KLHL24, COMMD3-BMI1, YPEL1, LONP2, UTP23, PIGB, KCNF1, SMARCD1, CFAP57, RTEL1-TNFRSF6B, C10orf88, SMAGP, GRK4, GGNBP1, KCNQ4, ADAT2, FBXL6, B9D1, TRAF6, ARPC4, CALCR, ISG20, ABHD14B,
SPRING1, DCP2, MIS18A, FANCC, TM9SF1, ALDH3B1, NEMP2, MLLT6, ATP5ME, EIF4G3, HEMGN, ZFP36, LYL1, CDK1, DSP, ASIC1, SCGB1C1, TIRAP, SLC6A9, FXR2, HBG1, PRC1, ABHD14A, SULF2, CYP27A1,
MAST2, SNRPC, SPNS1, DEPDC4, ERBB3, PAK4, ABRAXAS2, BPNT2, MSRB2, MRPL58, TPP2, ARHGAP11B, CDK2, HEATR5B, HIRA, UCA1, LOC100133286, MBD6, UEVLD, BAG5, CAP1, INO80E, TSNAXIP1, ZNF652, HYCC2,
INPPL1, KPNA3, C9orf43, DUS1L, ERAP1, UBC, LOC401052, LARS2, ATIC, ZFAS1, LOC728613, MIR4472-2, PRR29, NMU, LYST, PSD, LAMB2P1, TSC1, CDK5, MMADHC, LOC344967, CAT, SNAR-A14, TBXAS1, SSBP2,
CTPS2, YWHAG, UBXN1, TUBB2A, MDM4, ZNF215, GM2A, WDR64, TAOK2, ECSIT, SCAND1, KRTAP2-1, CCDC137, RBM15, ZCRB1, OXNAD1, TIMM13, RUFY2, POLR1C, NFXL1, H2AC12, PDCL3, SHFL, PREP, DNAJC9-AS1,
STAT2, JPT1, RNF34, AMBP, MFGE8, SHARPIN, ATXN2, CCL24, METTL25B, NDUFA2, DUSP16, TRA2A, SPACDR, GNAQ, HMGCS1, RDH16, MIS12, ZBTB47, AP5M1, IDI1, ZNF33A, ORMDL2, H3C11, MIR23AHG, TTC21B,
NOL4L, KLHL20, L2HGDH, SNX25, SETX, SIX4, IWS1, CLPP, PRRT4, CNOT9, IGFLR1, ABCD3, DSE, ASCC1, LOC100506469, HMGN4, RHOH, EFTUD2, PIGP, BOD1, TRIB3, ZFPL1, CCDC159, P2RX6P, LMO2,
SULT1A2, SLC30A9, NFE2L3, ATG16L2, PABPC1L, UBE2K, USPL1, BAZ2B, MELTF, TXNDC5, KLHL26, TTK, ANXA11, MIR4295, SNORD95, FBXO9, ENO3, APOA1, MIR4729, PER1, TXNDC2, TTC9C, CCAR1, STX5, MIR3917,
SNORD81, DYNC1LI1, PRICKLE4, ADNP, HSPA9, RASA2, MIR4426, COX5B, WASH2P, RPAIN, ZNF487, USP3, ICAM5, LURAP1, DDX49, FBXO45, ZKSCAN1, HOXB1, EXOC1, THBD, MIR200C, SNORD1C, CTDSP2, TRIP13, H2BC5,
HDAC2, TRIM28, ZNF444, AGPAT5, GXYLT2, ACAT2, ACP6, ANKS1A, CCDC134, CLSTN1, LRRC10B, SNORD12B, BZW2, ITFG1, SYCE2, FAM169A, MCM2, ANKRD18DP, CSGALNACT1, PRSS41, GALE, NEURL4, VSIG10L, SS18L2, CBS,
SPICE1, YAE1, ULK2, ELAVL1, SNORD36C, G2E3, GLG1, LYPD6B, SLC35B4, RAPGEF5, MIR3648-1, IRX2-DT, EXD3, FBF1, SNRPE, UBE2I, MATN2, PFDN4, APOC1, COA5, PAFAH1B2, VCL, RAB29, CELF3, PEX3,
HNRNPH2, PRMT7, C19orf25, TIA1, SPINK4, SECTM1, IARS2, LINC00469, XPO1, URB1, TMA16, BPI, EIF4E2, ARHGAP11A, LOC100287632, FOXH1, DNAJC3, H2BC21, RABL6, KCNE5, WRN, IDH1, TMEM127, DHX40, IL24,
RNF135, SNAR-C2, ZNF823, CYB561A3, TMEM267, RTN4R, CHRNB1, NBPF11, LOC388242, ZSCAN26, MRPS34, RBM45, FADD, FRS3, MIR3197, PIN1, RYK, LRRC8C, TOP3B, ADAT1, ZNF148, NDUFAF8, APOBEC3D, PLA2G6, LOC647323,
SLC35B1, TXLNA, DYNLL1, LAPTM5, LSM14B, VIM, EFHD1, KPNA2, BKGD, SF1, ALDOC, PTGFRN, SHTN1, ISG20L2, RBM34, MET, TANK, METAP1, ITGA5, ELMOD2, NCR3LG1, SMS, ZFC3H1, ZER1, NOLC1,
NEK7, ZNF696, TRAPPC10, NES, MIR4258, HSPA6, IFT74, EXOC7, SPAG17, DHRS13, MOGAT1, ECH1, ZDHHC4, PRPF19, SDC1, MYH9, COL26A1, ZFP36L2, SNAP23, MRPS17, ANKAR, MIR1229, LPCAT1, GPATCH11, MCIDAS,
FTSJ3, PSPH, BCL2L13, PYCR1, MRPL1, RAB24, PLAA, SLC71A3P, TSKS, UBALD2, ANAPC15, RRN3P3, DNAAF5, LOC653486, PRKACA, TFPT, UPF3A, CPT2, SNORD35A, THUMPD1, SMYD2, BUB3, FERMT2, PPIL4, GPCPD1,
LIAS, NDUFS1, GNL3L, FBXL13, SNORD42A, EXTL2, WHAMM, UPK2, BRD3, DSN1, GSTA7P, FMC1, KLC2, LANCL2, ST6GAL1, MRPL39, GMEB1, SH2B1, DUSP5P1, TMED10, SUGCT, RNF130, MIR4793, RCHY1, INF2,
SP1, RSRC2, MYEOV, SH2D4B, TMX2, EARS2, TSLIG3A, MARCHF8, NBAS, SF3B2, MAPK9, HNRNPA1, ZBTB6, PDIA5, RPL19, MIR365B, FHL3, MISO1, GATD1, NIP7, DDAH2, PLGRKT, MYOM1, LINC00596, TBX19,
TCAF2, MYZAP, COG8, SLX4, CBX1, TPCN1, FASTKD2, GNS, HAL, BOP1, STAT3, NFE2, SLC5A2, CENPS-CORT, TBKBP1, CPEB3, PPFIA1, THOC1, CLK2, SLC50A1, NRSN2, PLEKHD1, NDUFS7, IMP3, TMEM9,
PTGES, PSME4, SLC35B2, MAGOH, SNUPN, RASA1, MEX3C, ITIH2, OSGEPL1, ANKRD45, EPN1, APOC2, ATL2, STK11, P4HTM, SMYD3, DUSP23, SERINC1, ADAMTSL4, TMEM107, TM2D2, C11orf16, STEAP1, SLC25A6, ESCO2,
MIR762, DYNC2I1, UVSSA, PPAN-P2RY11, CDC42BPG, LUZP6, GET4, MAP1S, MECOM, TMEM201, PIN4, RIMBP3, TAF4, DNAAF3, KAZALD1, DCP1A, ARHGEF6, SNORD75, UROS, CLN6, RBM22, LOC388553, PPFIBP2, TAF1C, S100A9,
TMEM217, COMMD2, ILK, EPHA10, BTBD8, COX7B, ACBD5, MIR1470, ZNF467, RPS6KB1, SETD1A, HS2ST1, CCS, RAB43, CPSF1, UBASH3A, DHX9, LOC100507194, UPF3B, DECR2, POLR2J, HRCT1, TNS3, ISY1, RMND5A,
IARS1, ENKD1, GNL2, MYBPHL, PEX19, CHCHD10, SETD3, SKIC3, MIR2110, ZNF321P, APPBP2, CHRM1, FAM222B, PPP2R1B, RSL1D1, EBF1, TAF12, GOLIM4, IK, SPRTN, DDX51, SMN2, MFAP3L, TIMMDC1, COX7A2L,
TGM2, ARV1, PLEKHM3, CA14, PPTC7, TMPO, TRIM6-TRIM34, CHCHD5, DCHS2, PLXNB1, AIFM1, RIMBP3C, ARL14, KDM1A, E4F1, SLC9A1, GDPD1, NSMCE2, FAM78A, OVOL1, INPP5E, RHAG, SLC30A5, HGS, RILPL2,
PIH1D1, POFUT4, SCARNA17, WDR4, NAPB, APOA2, ZNF414, SART3, ARSK, HILPDA, IDE, ITM2C, NCAPG2, GBE1, NAXE, NAALADL2, GPSM2, NCR1, MICALL1, SDHAF2, SERPINE1, AIG1, SH2D6, MGC72080, H2BC13,
ATP5MJ, H3C12, LINC00112, NACC2, CTNNB1, TBC1D5, NUDT13, NUP160, LOC100129534, MYCBP, DNAJB5, LOXL3, GPX5, LOC100505478, SLC25A12, SNAR-A13, MAP1LC3B, ADAMTSL5, RNF141, TLE1, BATF, LOC100506023, PPP3R1, TMTC2, SRXN1,
PTAR1, CS, EIF2S3, MIR661, IFT172, TSSK6, NT5DC2, CYTH1, H2AC13, MIR1293, PDE8A, H4C16, SIGIRR, BANP, FRK, LOC100507053, RAB34, CYP4V2, CWF19L2, ACSF2, EXOSC6, HOXC9, WARS1, MRPS23, MLH1,
NBN, NUDT3, FFAR2, NUP153, GLI4, SLC2A13, MIR4513, NXPE3, CNR2, MTARC1, CEL, TSLIG2, RBM43, CLEC11A, RNH1, MACC1, ZNF503, UBE4B, TOB2, INTS7, PDK1, MRPL36, VPS37A, H2AC4, UTS2B,
DCAF16, GGT6, PKIG, ABCA12, PACS2, IFT140, TARS1, IFT46, TOMM20, TSPAN18, SLED1, BRWD1, CASS4, CRELD1, RANBP3, KIN, PIK3R3, P4HB, RUMY2, PATZ1, DYNLRB1, LIME1, SARM1, MIR3662, MIR1282,
WIPF2, OARD1, UNC13D, CENATAC, NR1D1, SKP1, HOXC6, MS4A3, SLU7, DPM3, FAM168B, RSPRY1, BCL10, NDRG2, ZNF692, PAFAH2, KCTD11, PRPSAP1, CDK6, LSM5, SNHG6, HDGFL2, TRIM59, SLC22A4, SEPTIN9,
ACOT8, DNAJC27, INTS2, ACTL6B, CLASRP, COPS7A, FBXO30, ACTN4, POLR2G, SIK3, KCTD13, SFXN3, TTC31, LMTK2, LOC283922, TAF9, ZNF830, GAB1, H2BC14, LOH12CR2, ELL, RNF144B, KCNQ1OT1, HYCC1, QPCTL,
NINJ1, RMRP, JRKL, PPFIA3, APAF1, MYBPC2, G6PD, CREBL2, FBXW2, PRR19, AGO1, A1BG-AS1, SPATA12, ANKRD10, SESN2, ABRACL, DYRK1B, FASN, SLC35A1, NUMA1, PPP2CA, CATSPER3, ANKRD42, PTPRN, MMP15,
SNORA67, ARPC5, POFUT2, WFIKKN1, PIM2, SYCP2L, CARS1, NUCB1, OCEL1, WTAP, RAB11A, HMG20B, REXO4, DNAJC2, AHI1-DT, SLC60A2, HSPE1-MOB4, VPS54, SF3A3, PPIE, NHERF2, LOC388849, PSME3, ICOSLG, SLC16A1,
KCNG3, PRKCI, TCTA, ERBIN, STARD9, QTGAL, PRIM1, ATP6V0C, SRRM1, DNM1, OGFOD1, MARCHF5, SENP3, BLTP3B, UQCRB, SCARNA16, UBE2J1, NR2F1, EZH2, SPG7, TREX1, ACE2, NAAA, LIN37, MIR1908,
APOLD1, SERPINA3, PGGHG, RPL39L, FABP5P3, MAD1L1, SEC14L4, ZNF718, TIMP1, MAP3K11, NMT2, ITSN1, PGM1, TRIM23, DMRT2, MRPL46, POLR2J3, PIAS1, ECHDC1, NARF, LOC339807, NOP14-AS1, LOC644961, HAR1B, DEPDC5,
CKS1B, SPSB2, ZNF432, GATA1, BBS10, NR4A2, CLNS1A, TEKTIP1, ZNF750, CABLES2, CT45A3, DRG1, NARS2, SLC30A10, MACIR, BTBD19, XPO6, N4BP2, RWDD4, PHB2, BMI1, PROSER2, NFYA, ADPRH, CDK18,
TBC1D8B, MIR4726, HGSNAT, KIAA0825, GMCL1, RAD51C, RBM18, THAP7-AS1, ZBTB37, GTF2A2, AFG2B, MEX3B, POLR2F, DUS2, HNMT, SLC25A51, DUSP2, CYP4F8, PLEKHG6, ITPKC, CHMP2A, DSCR4, KIFBP, POU2F3, STK38,
MIR4666A, SNED1, TRAPPC13, RASGRF1, RRP8, DYNC1I1, BAZ1A, ZNF668, WARS2, NUMB, CNOT4, SH3GLB1, THOC6, WDR11, CCNT1, SLMO2-ATP5E, ILF3, USF1, ZNF180, ALG3, PPP1R9A, UCP3, CARD9, FH, ANKRD37,
SNAI1, TMEM161A, LRRC27, GBA1LP, NDUFS8, CASD1, MSANTD3-TMEFF1, AGTRAP, ABITRAM, SEC23A, EDEM3, SEPTIN1, LOC100630923, MYO9A, KYAT3, SSB, XKR8, CCDC18, FBXO32, POLE, GTSF1L, MIDN, MTCH2, MRPL45, TPR,
MIR4435-2, LOC148709, CASP8AP2, SEC14L5, TRAPPC12, GDPGP1, ZNF789, RNF187, PIK3R1, FAM86C2P, ITGB1, LYN, SLC26A1, SH2B3, VPS9D1, KCTD15, IL11RA, CDCA3, GLT8D1, LRRC8B, MARCHF3, BRME1, ADAM10, RPF1, NASP,
PIKFYVE, NAGA, GCNT2, ATG7, ZBED11, MIR629, PFDN1, SLITRK6, KCTD3, SUPV3L1, DTL, TMCO1, TTC3, CDADC1, TMEM50B, ZNF805, TOR1B, EREG, RPRD1B, ODAD4, AKR1B1, ZDHHC7, COQ3, KMT5B, CCM2,
PNPLA8, PRR15, OR52B6, MYO18B, RAB1B, SLC25A26, MAGEA2B, FANCE, LTBR, SPA17, TESK2, LRGUK, KLF6, COPS2, CHRM4, AP4S1, BNIP3L, FIBCD1, GNPDA2, IQCK, PGAP2, SLC22A3, CEP85, SDHAF1, TOR4A,
HVCN1, RPN1, RANBP10, SLC26A6, SH2B2, NDUFV2, RNF139, FBXO11, LINC00339, DDX39A, ADGRG1, PMM2, SUPT6H, TFF3, NCDN, STX3, TCHP, GRB2, HSPG2, ZFP1, RAB40C, BPIFB1, MESD, RAB9A, LYSMD4,
MIR4427, CLU, ZNF430, CTBS, YLPM1, TTC12, XRCC6, SLIRP, ACP1, ABCF2, MAPKAPK5-AS1, ACER3, CCDC25, KBTBD3, BTN2A3P, IGFL4, CCDC106, POLR2M, ILF2, RFC1, KEAP1, DNAJC13, ALKBH3, KIAA0930, ENTPD5,
ADRM1, NEDD4, SEC13, KCTD21, ZNF496, KCTD5, ZNF764, NDUFB5, DKC1, MFAP3, EIF1AD, ATAD2, LOC374443, TBCCD1, ZNF70, TUBA1B, SUPT4H1, PIGW, TNFRSF8, ING1, OSER1, KIF20B, PPP1R15B, FASTKD1, CCRL2,
KLRF2, H3C7, MMGT1, ANKRA2, SH3BGR, LSS, CPLANE1, SPOCD1, UTP11, HEBP2, RPS17, IL6, ZNF488, TARBP2, C2CD2L, TNFRSF10B, FABP6, CLN5, NXPH4, MTIF2, MIR4280, ZSCAN29, RASGRP3, ARGFXP2, SNHG15,
CARNMT1, CASKIN2, SLC12A4, SDR39U1, ZNF513, CIRBP-AS1, VPS13C, WFDC13, POLR3K, RCN2, RTKN, HSD17B14, TXNRD2, PFKP, STXBP3, IL38, ZNF507, LAMC1, NIPAL1, YWHAZ, MARCKSL1, UQCC5, TIMM44, REDIC1, TIPARP-AS1,
SNORD50A, POGLUT1, GMFG, NOL8, MYO1B, TMEM248, DOLPP1, TMEM209, PIP4K2C, BOLA2B, DENND4B, C8orf44, BCAP29, TUBA4B, MYH16, SOX18, EMX1, DGKD, PLCB2, BUD23, CCDC78, HMOX2, TMC6, CFAP20DC, LDB1,
TTC32, POLR2H, XPR1, HES3, TCEA1, PLEKHG3, USP32, GLI3, SAP130, PDIA3, IFT70A, UQCRC1, GUSBP4, CYB5R4, RPL31, UQCRC2, ATP2A2, MRPS27, PALS1, ST6GALNAC4, SNORD59A, DNAJB9, TSEN54, METTL23, CHST12,
POLQ, DSTNP2, CXXC4, ROM1, OSBPL11, BBS9, ZNF555, WRAP53, DAPK2, MIR4449, ODF2, KRT10-AS1, TMEM170B, THPO, H4C13, SNAP29, ZNF623, HERPUD2, MINDY3, LNPEP, UBFD1, FAM43B, EIF6, ATP8A1, CLSPN,
UBLCP1, NUP155, TGIF2-RAB5IF, MIR203A, HERC1, WDR53, COX17, UBE2T, MTRF1L, SYVN1, ATP1B2, SCNM1, ACP2, MIR4732, RPS21, ZNF606, FRAT1, ANKRD35, BROX, GTSE1-DT, GEN1, MTHFS, F8, ZNF14, FAM13B,
SLC35G2, TRIM37, SLCO1B3, CDKN2C, PLSCR2, RPS15A, FLAD1, HNRNPUL1, STIM1, ZNF101, LOC100507377, SOAT2, SEC22B, TMEM59, PEX39, KANSL2, MRPL28, GOT1, CMYA5, CACTIN-AS1, ESCO1, CIAPIN1, NDUFA10, ZNF850, FAR1,
AHDC1, LIMS1, TMEM109, IFIH1, CEP70, RPL32P3, GDE1, CCDC9B, AHCY, USP37, ACOX1, CEP43, ARFIP1, SMIM15, MATCAP1, CAND2, KCTD10, MOCS1, SLC27A1, CCND1, IL17RE, SYNRG, GOLGA4, BRF1, SRGAP1,
SWT1, ELP6, UBXN10, OPN3, CPEB1, TNFRSF1A, MTRFR, LINC00235, RBP5, CTTN, MZT2A, ASAP3, FYCO1, HSPE1, IGF2BP3, LMO4, MEGF9, GALNT10, YRDC, ZNF425, LSM14A, LOC389247, HAR1A, CCDC59, CFAP36,
SAFB2, USP20, NOL6, UNC50, RPRM, MRTFB, TRAPPC11, MAP3K12, TRIO, TBCD, SERTAD3, MTHFD2, POP4, CFAP45, RAB3A, KDM4B, PNPLA4, RNF149, CYLD, TATDN3, RPPH1, ANGEL1, NTHL1, LOC643339, AMHR2,
TFRC, ZNF451, TNPO1, PARN, GEMIN7, DLST, GRAMD2B, KDELR1, SLC10A4, C8orf82, MORN4, MFSD8, PLEKHA7, GYS1, ACSM4, FAM138E, SND1-IT1, CUL4A, AKR1E2, PCK1, DNAI4, NUCB2, IGHMBP2, NBEAL1, DZIP3,
TNNT2, IREB2, LRRFIP2, PARS2, RMND1, MAML1, FRMD8, ZSWIM3, CTDSPL2, NFKB2, PCM1, DNASE1, SLC45A4, H2AC1, RAPGEF1, KLHL8, SELENOH, AJM1, C20orf203, TNFRSF18, DENND4A, VAT1, SHOC2, CHKA, CRTC1,
SMIM14, BIK, FERMT3, TMEM147, MAGEA3, SNORD99, FCGR2C, MIR146B, CNDP1, KATNB1, DOP1B, CTDSP1, ALKBH5, RABIF, PSMC2, HARS2, HYOU1, PLEKHA3, SERPINA1, MIR4328, MTTP, ING3, HSPA5, PIP4K2B, TRPT1,
ENTPD6, ZNF598, BCAS1, GHITM, IZUMO1, HADHB, TECPR1, PLCH2, FSTL3, SNX21, DLG4, NDUFB2, BCAP31, NAA38, SCCPDH, PRICKLE1, IRF3, GUSBP5, TMEM94, GNA13, ELOA3P, CSNK1G2, EIPR1, ZNF684, FOXRED2,
DYNLT2B, POLD2, RPL14, SLC35F5, CRIPT, SRM, LTK, RHBDL1, ASIC3, RBBP9, NDUFA5, SUOX, MRPL52, SMN1, ST8SIA6, GOLGA7, TXNRD1, GRSF1, AKR7A2, CEMP1, CRLS1, ZBTB21, PILRA, ALDH5A1, GTPBP10,
AP1B1, PRKAB2, BORCS7-ASMT, TENT5C, RHBDD2, ARF5, CCNL2, FOXP1, ELOC, SLC25A36, POM121L4P, CHCHD1, SHQ1, PRKCH, TRMT5, WDR45, EIF3A, ZW10, MIR4738, ATP8B2, TRIM58, POU3F2, CCNB2, EID2, PNRC2,
AP2A2, DNAJC21, PPP3CC, AQP7, CNKSR1, AXIN1, RPL29, PEX16, EPO, SBNO2, CHPF, GANAB, STAT5B, PGS1, ADRB2, TIMM50, PSMD10, ASNSD1, CNOT1, CERT1, MIR1539, ARID1A, ROGDI, HDDC2, SLITRK3,
SLX1B-SULT1A4, TTC39A, S100PBP, ZNG1A, HOOK2, PMF1-BGLAP, NAMPT, RBL2, ULBP2, HMX3, DDX42, KIF20A, THG1L, RSF1, MIR330, VCP, LIF, CCN5, BCL7C, FAM138F, GNG5, SNORD35B, EPB41, ZNF433, SEH1L,
PRKRIP1, STK10, ADAM9, ELOF1, TANGO6, RPF2, PPDPF, DSTYK, RNF150, DCAF6, ZFP36L1, TNFSF9, SRSF3, COMMD4, ZBTB45, IQSEC3, C2CD3, ZNF205, C1D, RNASET2, COA6, SERAC1, HDAC1, ZNF253, LCAT,
MIR202, VAMP2, STX7, COX6A1, HPS5, SCARA5, XRN1, KIF3A, AKIRIN1, MAPK14, QPRT, MAZ, SLC33A2, EVPL, C15orf40, ZFYVE28, CHST15, SORBS1, LOC100499489, LGALS3, SBDS, ENTPD3, H2BC17, SNORA25, PTGR2,
TBXA2R, NAT8B, ULK1, DLX3, PGM2L1, PAF1, SAXO6, XRRA1, HARS1, SERPINF1, RBPJ, HID1, SH3BP2, CFAP410, NUP188, SNORD36B, TRA2B, EEF1G, NFYC, GNPTG, SCYL2, LOC100287846, LPIN1, PRRC2C, ARHGAP45,
THOC2, OR11G2, DLEU1, SLC39A8, ZNF581, CYTH3, TBC1D17, TADA1, RALY, OSBPL2, SMG7-AS1, RAB14, AMMECR1L, KRI1, RTBDN, MSL1, SKP2, ESPN, CNPPD1, SEC31A, MIR125A, ENOSF1, ESAM, CLUL1, GPR148,
E2F1, CMTM3, MIR1207, TUBB6, TEX10, COA3, PEX14, ABCC3, SIDT2, U2AF1L4, DYNLT1, FIBP, NUAK1, RTN3, SUGT1, TOP3A, PSEN2, FSTL4, FAM43A, RNF11, ATP6V1G1, LTO1, FNIP1, MPV17L2, CES2,
PIGZ, ZNF7, TYMP, YIF1A, XKRX, BOLA3-DT, LINC02897, RSRC1, ANXA2, CHMP5, KIRREL2, ZNG1F, KCNA7, LOC100132781, DHCR24, GTPBP4, WWP2, RPAP3, EIF3I, ERI3, ZSCAN25, SLC25A45, WASH5P, TUBD1, SPRY2,
RETREG1, TDRD3, PEF1, ZNF589, SNORA6, MEMO1, PHF14, FER, STUB1, LARP4, TRIM16L, NDUFAF6, ALG14, BHLHE40, ZNF23, VCPIP1, MAP7, YME1L1, HPGD, MKLN1, TLCD1, GYPA, HIVEP1, FGFR2, OR4F16,
ZMYM3, C16orf95, IGFBP6, ANKRD53, RINL, NCAPH, TERF2IP, IDH3A, HELZ, MIR4522, HSPB7, MIR153-1, TOR3A, AEN, RPL3, SHISA7, CCNDBP1, ZC3H18, FCHSD1, TTF1, LYRM4, DPF2, F2RL1, CFAP97D1, RAB21,
SYNJ2BP-COX16, RELL2, ABHD5, SERTAD2, PIGX, ANKLE1, MIR3652, SUDS3, RAD51L3-RFFL, BCL9L, TFAP4, BIRC2, PCNT, HSDL2, DPY30, NME7, CCR4, RASGRP2, MOSPD3, RPL23A, AGFG2, CXXC5, ZSCAN2, CLEC16A, HYKK,
ATG12, ALOX12, KPNA7, DUSP1, IFITM1, NUP43, FARP2, RTEL1, LOC645166, KRTAP10-6, LIN28B, NOD1, MIR4674, LOC729506, LONRF1, SPPL2B, LOC648691, SRSF11, EXOSC10, NPAT, PIGT, ARID3B, HROB, SYTL5, TRIM5,
SNORA7A, EVA1B, PASK, TEFM, RRN3, KLHL27, PDAP1, H2AC15, ODC1, MRPS28, NOL12, PEX10, SUV39H1, ORC3, TRIQK, MASTL, ARG2, CASC2, USP45, GALNT4, FRA10AC1, PCF11, SNORD12, EFL1, RAB8B,
TAF5L, TADA3, ERCC4, SPTLC1, ASB7, SNAR-B2, C2CD5, ZNF239, MIR4741, SF3A2, ICA1, TMEM144, LRP5, TUT1, VTRNA1-3, CT45A2, CMPK2, PDIK1L, EFCAB10, URB1-DT, MATR3, SRI, FBXO21, LYSMD1, MYLK4,
DIXDC1, ATP5MC2, CAMKMT, FLVCR1, FEN1, H1-5, PMEPA1, GSK3B, PIH1D2, CATSPERG, PRKAB1, PRADC1, GPR83, MIR3939, LOC440600, SPI1, PDXP, PCGF2, RAI14, LOC399715, MCUR1, B3GALT6, ACIN1, N4BP3, LPIN3,
PEDS1, PARP3, PPP1R2, ANXA7, SLC7A5, L3HYPDH, SMC6, RNF10, ASNS, ZNF268, SHISAL2B, HNRNPA2B1, RUSF1, PTTG2, C3orf80, AKAP10, PLA2G2E, ATP2A1, FOXP4, MIR4754, TMEM79, CSNK1D, INA, TENT4B, TSPAN31,
UBE2F, OIP5-AS1, SNAR-A11, TYMS, WDR86, MIR3687-1, ACSL5, COQ2, GGNBP2, CBLL1, ATG101, HECTD1, NSUN6, PYGO2, TPGS2, SYT12, EI24, THAP9, SNORD42B, ZFP2, NOSIP, HES4, HIGD1A, ITGB8, MFAP1,
LMX1B, TMEFF2, RASD1, PKD1, GATA3, DNALI1, TK1, CHRNA5, RPUSD3, CDC50A, BAHCC1, SPOPL, LOC642852, PAPSS1, TEX264, MRPL44, ITGAV, PDIA6, BRIX1, CRTC3, MIR647, LOC100288181, TUFT1, BET1, GTF2B,
H2AC17, MIR142, KLK6, LRRC8A, MIR99B, TLE5, IBTK, PNKD, EIF4A2, KCNH4, LCA5L, GJC3, PDLIM7, CUL5, DHX57, CDK17, ADSS1, SNAR-C5, DYRK3, PFKFB1, SMG9, ESRP1, ZP3, PHIP, VTI1B,
UVRAG, TBC1D24, ACTR2, CENPF, CLPB, EMC9, AVPR2, MIR3150A, HES1, PRDX6, TBP, FBXO36, STAG3L1, ZC3H11A, L1CAM, IFT22, SOX13, LETMD1, AP1M1, MED4, UBTD1, DOK2, DMTN, PRKN, ANKRD17,
SMARCA5, COX14, TMEM116, DNAJA3, NBPF3, CCDC167, PHLDA1, SDF2, FGD6, TMX2-CTNND1, ANG, GTF2I, TMEM184C, POLR1E, ZNF184, RNU6ATAC, XRN2, SEC24C, DSCR8, KIF18A, CDCA2, FGL1, KREMEN1, NSUN5P2, LEF1,
YARS1, ATP6AP1, PCOLCE, PDXDC1, PCYOX1L, PSME2, SBSPON, RILP, CMTM6, PGBD2, TMBIM4, ZNF785, TTC1, MIR17, HSPBP1, ST20, FGF14-IT1, KANK3, WDR13, RNF113A, PHYKPL, SEM1, TFF1, LRSAM1, DCK,
ALKBH8, HMGB2, GPC1, ZNF317, DDX3X, WDR19, FAM227B, IMP4, TMEM63A, FADS3, RBM14-RBM4, ARHGEF28, CSAG1, MSX1, SNX6, BNIP2, GSPT1, SYCE3, UBAP1, ABCA5, ADCK2, RUNDC1, RNF207, MIR210, SLC37A3,
ZNF252P-AS1, CKLF, ARL1, VEGFC, CBFA2T2, CSRNP2, PDCD5, UBE2E1, MIR145, SDHAP1, STIP1, AKAP9, DUSP21, HCCS, RAD50, RAB11FIP1, COLGALT1, MRPL9, CILK1, MRPL45P2, FDXACB1, DEFB133, CCNP, SLC51A, RETREG3,
CTBP1-DT, VWDE, LAMTOR2, MKRN1, KNOP1, SLC25A16, KLRC2, ZNF431, WDR47, COPZ1, GON4L, PATL1, UBL5, RPL8, CAMLG, ARVCF, ATP1A1-AS1, OSBPL3, RBM8A, SLC75A1, TMEM14B, SUCO, BABAM2, OSBPL5, TMEM44,
TNPO2, CCL15, LSM4, COX20, ZNF628, KRCC1, MTERF1, DNA2, USP33, CFAP20, SNORA17A, RAD54L, WDR87, SLC29A2, TP53TG5, KLF3, PODXL, ATXN1L, DHRSX, CDC73, ATP7B, NABP1, ANKMY2, RFX3, AIFM2,
SLC25A5-AS1, XPO4, FAAP20, LOC728743, PPM1J, GFM1, CDS1, MIR4453HG, GDPD5, SMAD3, CSAD, PSIP1, SNORD33, SACK1E, OCIAD1, MAFG-AS1, CAPG, SPAG5, MYADM, GTF2IRD1, MIPOL1, CCNH, SEC63, METTL1, GFOD1,
SLC2A1, TRIP6, UBR1, COQ8A, LINC02908, PRR18, BCL2L2-PABPN1, TMEM14C, PPP1R16B, PTGER1, ZNHIT1, ZMYND19, USP1, NUDT9, PLPP4, RPS20, KLHL30, BPHL, RBAK-RBAKDN, NAPG, DDX11L10, EFEMP2, DLX4, WDR27, SNHG29,
HADHA, DNTTIP2, DDIAS, PHF8, ATF5, DEPDC1B, USP16, DLGAP5, YDJC, DDX11, CIBAR1-DT, SF3B5, KMT2D, BET1L, ABCC11, METTL8, ZC3H6, SH3YL1, CD14, BBS5, COA7, SERBP1, MIR3122, ADD1, LINC01555
